# L-phosphoserine phosphatase activity

Organism: Homo sapiens
Source: Gene Ontology annotations
Aspect: molecular function
Evidence codes: EXP inferred from experiment; IBA biological aspect of ancestor; IDA direct assay; IEA electronic annotation; IMP mutant phenotype; TAS traceable author statement

Catalysis of the reaction: O-phospho-L-serine + H2O = L-serine + phosphate, on a free amino acid.

Genes annotated directly (1):
- PSPH (phosphoserine phosphatase): enables, EXP PMID:12213811; IMP PMID:14673469; IDA PMID:15291819; EXP PMID:25080166; 4 more

Identifier: GO:0036424
Parent terms: is a phosphatase activity
